Set: TE4
Species: Homo sapiens
Database: Enrichr library DepMap WG CRISPR Screens Broad CellLines 2019
Set type: genes whose CRISPR knockout reduces the fitness of a cancer cell line
Resource: https://depmap.org/

Genes (346):
GFPT1, ATP5PF, DDN, TRPV2, UBE2S, GID4, SUPT7L, BECN1, WASF2, DNMT1, FOXA1, SPNS1, DTD2, SCYL1, CARNS1, SMARCA4, AMER2, MRPS18C, HOXA5, CEP97, ZNF506, RBM47, STXBP3, DDA1, NDUFS1,
RHOD, MRPL23, ZDHHC24, NDUFAF7, BORCS8, BTBD17, COX18, NGLY1, GNAQ, COX19, COQ7, DCPS, USP19, AP2A1, COQ5, RPRD2, VAC14, HTRA2, HEATR3, FAAP24, ASH2L, TIGD3, ZNF629, EMC6, GTF2F1,
ACACA, RPUSD4, TAS2R10, TTN, MLX, NAALADL1, CDK8, TBC1D28, SP2, NPIPB6, KCTD10, SAP130, FIMP1, YTHDF2, DPM3, BATF2, TEFM, BHLHA15, NPC2, MCRS1, RBM4, BTBD9, KIF22, ELP4, CLPB,
TAF6L, TMEM41B, COCH, VIPAS39, SELENOW, MRPL37, BORCS5, LRFN4, GZMH, KMT2D, BET1, RAB7A, CYFIP1, CABP4, GATAD2A, RBM33, KHSRP, MED25, TWF1, PCYT2, PALB2, PSG8, TOP1MT, RAB4A, DPPA3,
LTBP3, EPC1, PPP1R1B, CAND1, PYURF, TAPT1, CLK2, VCPIP1, SLC25A28, CDK2AP2, AP1G2, CR1L, VPS52, DPF2, KCNK4, TBP, ACLY, INTS12, SHMT2, DET1, SNAP29, FOXK1, PAX9, VPS50, MMP19,
TMEM127, SBK1, SLBP, SAMD4A, CACNB1, NDUFA9, EML2-AS1, ARMC5, BCL9L, INSM2, PSPC1, ZNF593, POLR1G, GNG3, NPIPB5, CTU1, ATIC, BRAT1, COX10, GDI2, CTNNB1, SFTA3, F2, XBP1, AP1S1,
LRP5, TRIM37, XRCC1, ARID2, PPME1, SMAGP, SHC1, FIS1, RPIA, MTHFD1, RBSN, ARF1, ATP5MG, BRAP, EAPP, DDI2, ADAT3, FAM219A, WDR88, IER3IP1, EXOC2, RFK, ITPK1, ZFR, CIDEB,
TXNDC17, HNRNPD, TVP23C, TM7SF2, GANAB, PIK3CA, RAB10, TDP2, GART, FOXL2, CTSF, TADA1, RITA1, BCL2L2, FDX1, LDLR, CEACAM16, DPY30, NME6, PITRM1, FBXW11, STK40, BAZ1A, HNRNPUL2, REXO2,
SNRPA, OPA1, DLST, MSL1, ARHGAP23, CCDC12, PEX1, RER1, RPL13A, C12orf56, POLR2M, MRM2, SSTR1, ATP5F1A, DDX17, YIPF5, ATP5MC1, STX4, TBC1D29P, CDC42EP2, RIF1, ASF1A, SUCO, ARHGAP5, LIN54,
NMNAT1, YPEL3, SUPT3H, KDM1A, PABIR1, KLF7, CTC1, CMTM5, TRIT1, HTT, FIG4, SLC20A1, GOLGA6L6, TRMT61A, GRK2, ALKBH5, ZNF335, PCNT, CCDC144NL, RBM23, AEBP1, HSPA8, PTDSS1, EAF1, NPC1,
SMCR8, HAPLN2, FPGS, STT3A, SLC35C1, PFAS, TRIM49C, CAMLG, LTB4R, RBM5, BCAN, CD2BP2, SREBF1, P2RY6, UBE2J2, ERBB2, FLII, MYO15A, BRMS1L, MRPL22, TESMIN, KXD1, NDUFS8, LENG1, CCP110,
MOSMO, SHLD1, PPP1R14B, LEMD2, ADCY4, FCHO2, PARN, SLC25A1, SCPEP1, MTRNR2L1, VPS45, CD82, SMARCA5, DERL2, MYBPC3, LTB4R2, PAICS, MARK2, RBX1, TUBD1, HSPA13, APC, CS, CDK4, ARF5,
CASC3, MYH6, JPH4, RAI1, CCDC87, STRN3, WDR83, CWC25, PIGL, RIPK3, SLC2A1, VPS72, FASN, ATP5PB, PGM3, RCOR2, SEMA5B, RFFL, CTBP2, HEXIM1, SNRPB2, CYB5B, TMEM97, UTP6, RBM18,
BOLA2, COP1, UBE2G2, NEUROD2, NFATC2IP, SYT12, CCDC144A, TMEM167A, MCM10, CSDE1, LLGL1, KEAP1, LSM10, USP17L5, PIH1D1, TIPRL, DLD, PXN, SPTSSA, KIAA1143, PSAT1
